Organism: Homo sapiens
Source: Harmonizome dataset HPO Gene-Disease Associations
Set type: phenotype
Association: gene-phenotype associations by mapping disease genes to disease phenotypes
Measurement: association by data aggregation

Genes (7):
- HBA2 (hemoglobin subunit alpha 2)
- HK1 (hexokinase 1)
- HBA1 (hemoglobin subunit alpha 1)
- BPGM (bisphosphoglycerate mutase)
- ALDOA (aldolase, fructose-bisphosphate A)
- HBB (hemoglobin subunit beta)
- GPI (glucose-6-phosphate isomerase)

Gene set: nonspherocytic hemolytic anemia
Link: http://compbio.charite.de/hpoweb/showterm?id=HP:0001930
